PAGR1 (Homo sapiens): relations recorded in MSigDB transcription factor motif sets

PAGR1 has its expression controlled by AHR; FOXA1; FOXC1; FOXF2; FOXO1; FOXO4; HNF4A; JUN; MAFG; MAZ; NFE2; NFE2L1; NFE2L2; NR1H4; NRF1; SMAD3; VDR; YY1; ZIC1; ZIC2; ZIC3.